Organism: Drosophila melanogaster
Source: Gene Ontology annotations
Aspect: biological process
Evidence codes: IBA biological aspect of ancestor; IDA direct assay; IGI genetic interaction; IMP mutant phenotype; IPI physical interaction

Genes annotated directly (7):
- AP-2alpha (Adaptor Protein complex 2, alpha subunit): involved in, IGI with Chc (has input dome) PMID:32917740
- Chc (Clathrin heavy chain): involved in, IGI with AP-2alpha (has input dome) PMID:32917740
- comm (commissureless): involved in, IDA PMID:12165468
- Hrs (Hepatocyte growth factor regulated tyrosine kinase substrate): involved in, IMP PMID:11832215; IBA
- Nedd4 (Nedd4): involved in, IPI with comm PMID:12165468; IMP PMID:15620649
- Rala (Ras-like protein A): involved in, IMP (has input Egfr; part of positive regulation of epidermal growth factor receptor signaling pathway) PMID:34096503
- Su(dx) (Suppressor of deltex): involved in, IMP PMID:15620650; IMP (has input N; part of negative regulation of Notch signaling pathway) PMID:15620650

Further genes annotated to more specific terms (4):
Arr1 Arr2 CG32683 krz

GO term: receptor internalization
A receptor-mediated endocytosis process that results in the movement of receptors from the plasma membrane to the inside of the cell. The process begins when cell surface receptors are monoubiquitinated following ligand-induced activation. Receptors are subsequently taken up into endocytic vesicles from where they are either targeted to the lysosome or vacuole for degradation or recycled back to the plasma membrane.
Identifier: GO:0031623
Parent terms: is a receptor-mediated endocytosis
Child terms with annotated genes: G protein-coupled receptor internalization (4); regulation of signal transduction by receptor internalization (1)
